BIOCARTA_AT1R_PATHWAY
Homo sapiens, MSigDB C2, Enrichment Map gene sets

Genes (22):
AGTR1 ATF2 CALM1 EGFR GRB2 HRAS JUN MAP2K1 MAP2K2 MAP2K4 MAP3K1 MAPK1 MAPK3 MAPK8 PAK1 PRKCA PRKCB PTK2B RAC1 RAF1 SHC1 SOS1
